Organism: Drosophila melanogaster
Source: FlyBase phenotype annotations (phenotypic class, or the anatomical structure affected)

Genes whose perturbation gives this phenotype (3):
- sno (strawberry notch): sno<71e3> (heat sensitive) PMID:8287794; sno<7> PMID:8287794; sno<71e1> PMID:8287794
- bab1 (bric a brac 1): bab1<PR24> PMID:7910551; bab1<PR10> PMID:7910551
- ex (expanded): ex<e1> PMID:8269855

Phenotype: prothoracic tarsal segment 4
Fourth tarsal segment of the prothoracic leg. Proximally it articulates with the tarsal segment 3, and distally with the fifth tarsal segment.
Identifier: FBbt:00004673
Synonyms: T1 tarsal segment 4
Parent terms: is a tarsal segment 4; is a prothoracic tarsal segment
